microRNA set: GO0006184 gtp catabolic process
Species: Mus musculus
Database: miEAA, miRWalk GO mature

microRNAs (38):
mmu-miR-322-5p, mmu-miR-340-5p, mmu-miR-133a-5p, mmu-miR-155-5p, mmu-miR-133a-3p, mmu-miR-30e-5p, mmu-miR-26a-5p, mmu-miR-7b-5p, mmu-miR-425-5p, mmu-miR-125b-5p, mmu-miR-195a-5p, mmu-let-7b-5p, mmu-miR-9-5p, mmu-miR-24-3p, mmu-miR-205-5p, mmu-miR-149-5p, mmu-miR-15a-5p, mmu-mir-137, mmu-miR-362-5p, mmu-miR-297a-5p, mmu-miR-451a, mmu-miR-324-3p, mmu-miR-124-3p, mmu-miR-136-5p, mmu-miR-17-5p,
mmu-miR-16-5p, mmu-miR-190a-5p, mmu-miR-758-3p, mmu-miR-541-5p, mmu-miR-15b-5p, mmu-miR-19b-3p, mmu-miR-301b-3p, mmu-miR-181a-5p, mmu-miR-181b-5p, mmu-miR-134-5p, mmu-miR-223-3p, mmu-miR-1a-3p, mmu-miR-34b-5p
